energy homeostasis
Rattus norvegicus, Gene Ontology annotations

Any process involved in the balance between food intake (energy input) and energy expenditure.

Identifier: GO:0097009
Parent terms: is a multicellular organismal-level homeostasis
Child terms with annotated genes: response to dietary excess (49)
Aspect: biological process
Evidence codes: IBA biological aspect of ancestor; IDA direct assay; IEA electronic annotation; IMP mutant phenotype; ISO sequence orthology; ISS sequence or structural similarity

Genes annotated directly (19):
- Mlxipl (MLX interacting protein-like): involved in, IMP PMID:11724780
- LOC134486712 (platelet glycoprotein 4-like): involved in, IMP PMID:23557700; ISO
- Cebpa (CCAAT/enhancer binding protein alpha): involved in, IEA
- Prkaa1 (protein kinase AMP-activated catalytic subunit alpha 1): involved in, IDA PMID:11724780; IEA; ISO
- Metrnl (meteorin-like, glial cell differentiation regulator): involved in, ISS; IBA; IEA; ISO
- Cd36l1 (CD36 molecule like 1): involved in, IMP PMID:23557700; ISO
- Twist1 (twist family bHLH transcription factor 1): acts upstream of, ISO
- Flcn (folliculin): involved in, ISS; IEA; ISO
- Mchr1 (melanin-concentrating hormone receptor 1): involved in, ISS; IEA; ISO
- Cd36 (CD36 molecule): involved in, IMP PMID:23557700; ISO
- Sgip1 (SH3GL interacting endocytic adaptor 1): involved in, IMP PMID:15919751
- Ampd2 (adenosine monophosphate deaminase 2): acts upstream of or within, ISO | involved in, IEA
- Nmu (neuromedin U): involved in, IDA PMID:10894543; IDA PMID:11027662; IDA PMID:12239092; IDA PMID:12399416; 2 more
- Gpr82 (G protein-coupled receptor 82): acts upstream of or within, ISO | involved in, IBA
- Pprc1 (PPARG related coactivator 1): involved in, IBA
- Ppargc1b (PPARG coactivator 1 beta): involved in, IBA
- Ppargc1a (PPARG coactivator 1 alpha): acts upstream of, ISO | involved in, ISS; IBA; ISO
- Oma1 (OMA1 zinc metallopeptidase): involved in, ISS; IEA; ISO
- Prkaa2 (protein kinase AMP-activated catalytic subunit alpha 2): involved in, IDA PMID:11724780; IEA

Genes annotated directly: involved in, IEA; ISO (12):
- Acacb (acetyl-CoA carboxylase beta)
- Alk (ALK receptor tyrosine kinase)
- Enho (energy homeostasis associated)
- Guca2b (guanylate cyclase activator 2B)
- Irx3 (iroquois homeobox 3)
- Lep (leptin)
- Mrap2 (melanocortin 2 receptor accessory protein 2)
- Pm20d1 (peptidase M20 domain containing 1)
- Sqstm1 (sequestosome 1)
- Sucnr1 (succinate receptor 1)
- Trpv4 (transient receptor potential cation channel, subfamily V, member 4)
- Ucn3 (urocortin 3)

Genes annotated directly: acts upstream of or within, ISO (28):
Adam29 Alkal2 Ampd3 Bcl7a Bola3 C1qtnf9 Ccdc92 Ccl2 Col6a1 Crtc1 Crtc3 Edn2 Fabp1 Fabp2 Fmo1 Fmo2 Fmo4 Gusb Igf2bp2 Lipa Mex3c Mfsd2a Naglu Pik3ca Prcp
Slc35d3 Tmem18 Ubb

Genes annotated directly: involved in, ISO (30):
- Rrp8 (ribosomal RNA processing 8)
- Mir494 (microRNA 494)
- Mir541 (microRNA 541)
- Pask (PAS domain containing serine/threonine kinase)
- Bcat2 (branched chain amino acid transaminase 2)
- Mir412 (microRNA 412)
- Sirt1 (sirtuin 1)
- Mir154 (microRNA 154)
- Mir410 (microRNA 410)
- Mir299a (microRNA 299B)
- Gdf15 (growth differentiation factor 15)
- Ppard (peroxisome proliferator-activated receptor delta)
- Suv39h1 (SUV39H1 histone lysine methyltransferase)
- Mir487b (microRNA 487b)
- Bmp8a (bone morphogenetic protein 8a)
- Mir382 (microRNA 382)
- Mir496 (microRNA 496)
- Oxct2a (3-oxoacid CoA transferase 2A)
- Mir323 (microRNA 323)
- Mir411 (microRNA 411)
- Mir377 (microRNA 377)
- Mir381 (microRNA 381)
- Mapk8 (mitogen-activated protein kinase 8)
- Mir134 (microRNA 134)
- Mir544 (microRNA 544)
- Mir409 (microRNA 409)
- Mir299b (microRNA 299B)
- Bmal1 (basic helix-loop-helix ARNT like 1)
- Ccdc198 (coiled-coil domain containing 198)
- Eif4g1 (eukaryotic translation initiation factor 4 gamma 1)

Genes annotated directly: involved in, ISS; ISO (8):
- Aldh7a1 (aldehyde dehydrogenase 7 family, member A1)
- Dll1 (delta like canonical Notch ligand 1)
- Gpbar1 (G protein-coupled bile acid receptor 1)
- Lepr (leptin receptor)
- Nr1d2 (nuclear receptor subfamily 1, group D, member 2)
- Nr4a3 (nuclear receptor subfamily 4, group A, member 3)
- Stat3 (signal transducer and activator of transcription 3)
- Tsku (tsukushi, small leucine rich proteoglycan)

Shown not to apply (1):
- Tsku : involved in, ISO

Further genes annotated to more specific terms (37):
Acvr1c Adrb1 Adrb2 Adrb3 Apoe Appl2 C1qtnf4 Cckar Cfh Clic5 Cntn2 Cntnap2 Enpp1 Gdf3 Gfral Gpr180 Gpr39 Hsp90aa1 Mapk14 Mc4r Nmur2 Pcsk1n Pnpla3 Pparg Prlh
Rasal2 Rmi1 Sct Sctr Slc25a25 Sorl1 Stk39 Tbl1xr1 Trpv1 Ucp1 Vgf Wnk4
